# hsa-miR-192

Organism: Homo sapiens
Source: Harmonizome dataset TargetScan Predicted Conserved microRNA Targets
Set type: microRNA
Association: target gene-microRNA associations predicted using conserved miRNA seed sequences
Measurement: association by computational motif search

Genes (156):
CCNT2, ARFGEF1, EREG, PRKAR1A, RPAP2, TYMS, BHLHE22, LPAR4, ACP3, DNAH5, FRMD4B, FAM229B, MIPOL1, RAB2A, PKP4, MACF1, IKZF2, SLITRK4, PABPC4, PRKD3, ZEB2, SYT6, FAXC, MSN, DBT,
ZNF536, WDR44, TDG, ALCAM, CLSTN1, NSF, AMER1, H3-3B, OLIG3, CREB5, DLG5, BLCAP, RPRD1B, BRD3, SLC39A6, KLHL42, SRSF6, KIDINS220, CTNNBIP1, ATF1, KIF20B, PDP1, EMC7, ENC1, RGMB,
LRRFIP1, HIGD1A, CTCF, ARHGEF39, IER5, PTPRT, TRPM7, WNK1, ANKRD44, MFAP3, ELOA, CXCR5, VXN, NIPBL, PPP1R3D, GMEB1, ACTBL2, SH3RF3, CHD7, GRHL1, CNPY1, PARP8, TRERF1, PDSS2, IGDCC3,
ACVR2B, RICTOR, NKAIN2, ZPBP2, DICER1, SMC5, KPNA4, PITPNB, FABP3, FOXN1, XPO4, C4orf46, NAA50, ARLN, DYNLT5, PHTF2, ZFHX3, ARL4C, AP3M2, ASXL2, SH2B3, PCDH19, KPNA6, RUNX1T1, ANAPC16,
PIK3IP1, KLHL15, PLXNB2, TAFA3, ZBTB34, TMTC3, SIK1, WSCD2, ARHGAP36, CCDC152, GLP1R, ENY2, UBE2QL1, MIMS2, FNDC3B, IGDCC4, HOOK3, ACVR2A, ZNF652, TIFA, FAM167A, NCOA3, TSHZ2, EIF5A2, ARHGAP19,
IGF1, COL5A1, LMTK2, ARFIP2, GDAP2, LYRM7, GDF11, DCC, CBL, RSAD2, CUX1, VPS53, RAP1GAP2, ABHD2, PAIP2B, SIRT5, CPEB4, NFAT5, RUNX1, SHANK2, YAF2, WWC2, CDON, UCHL5, PGM3,
SLC5A3, ATF7, TAOK1, SRGAP3, DOK6, SHISA9

Link: http://www.targetscan.org/cgi-bin/targetscan/vert_70/targetscan.cgi?mirg=hsa-miR-192
